# chloride:proton antiporter activity

Organism: Drosophila melanogaster
Source: Gene Ontology annotations
Aspect: molecular function
Evidence codes: IBA biological aspect of ancestor; IMP mutant phenotype; TAS traceable author statement

Enables the transfer of a solute or solutes from one side of a membrane to the other according to the reaction: chloride(out) + proton(in) = chloride(in) + proton(out).

Genes annotated directly (2):
- ClC-b (Chloride channel-b): enables, IMP PMID:26098226; TAS PMID:39143098; IBA
- ClC-c (Chloride channel-c): enables, IMP PMID:26098226; IBA

Identifier: GO:0062158
Parent terms: is a solute:inorganic anion antiporter activity; is a proton transmembrane transporter activity; is a chloride transmembrane transporter activity
